Organism: Homo sapiens
Source: miEAA, miRTarBase mature

microRNAs (10):
hsa-miR-335-5p hsa-miR-4287 hsa-miR-4324 hsa-miR-4329 hsa-miR-4524a-3p hsa-miR-4685-3p hsa-miR-5088-3p hsa-miR-6078 hsa-miR-6080 hsa-miR-6749-3p

microRNA set: TMEM198
